Organism: Mus musculus
Source: Mouse Genome Informatics, Mammalian Phenotype annotations of single-gene genotypes

Genes whose perturbation gives this phenotype (3):
- Dlx5 (distal-less homeobox 5): Dlx5<tm1Jlr>/Dlx5<tm1Jlr> PMID:10433912
- Gsc (goosecoid homeobox): Gsc<tm1Pgr>/Gsc<tm1Pgr> PMID:10512191
- Msx1 (msh homeobox 1): Msx1<tm1Rilm>/Msx1<tm1Rilm> PMID:10512191

Phenotype: abnormal epitympanic recess morphology
any structural anomaly of the upper portion of the tympanic cavity located above the tympanic membrane; it contains the head of the malleus and the body of the incus
Identifier: MP:0030187
Synonyms: abnormal epitympanum morphology; abnormal Hyrtl epitympanic recess morphology; abnormal tympanic attic morphology
Parent terms: is a abnormal tympanic cavity morphology
